# signal recognition particle, endoplasmic reticulum targeting

Organism: Bos taurus
Source: Gene Ontology annotations
Aspect: cellular component
Evidence codes: IBA biological aspect of ancestor; IEA electronic annotation; ISS sequence or structural similarity

A ribonucleoprotein particle of 325 kDa composed of a 7S (300 nucleotide) RNA molecule and a complex of six different polypeptides. This binds both to the N-terminal signal peptide for proteins destined for the endoplasmic reticulum as they emerge from the large ribosomal subunit and also to the ribosome. This binding arrests further translation thereby preventing the proteins from being released into the cytosol. The SRP-ribosome complex then diffuses to the endoplasmic reticulum where it is bound to the signal recognition particle receptor, which allows resumption of protein synthesis and facilitates the passage of the growing polypeptide chain through the translocon. Through a process involving GTP hydrolysis, the SRP-SRP receptor complex dissociates and SRP returns to the cytosol. Of the six polypeptides of SRP the 54 kDa subunit (SRP54) is the central player. It contains an N-terminal GTPase domain and a C-terminal domain that binds directly to the signal peptide and the SRP RNA. Examples of this component are found in Mus musculus, Saccharomyces cerevisiae and Arabidopsis thaliana.

Genes annotated directly (4):
- SRP14 (signal recognition particle 14): part of, IEA; IBA
- SRP19 (signal recognition particle 19): part of, IBA; IEA
- SRP54 (signal recognition particle 54): part of, ISS; IBA; IEA
- SRP72 (signal recognition particle 72): part of, IBA; IEA

Genes annotated directly: part of, IEA (34):
Bos taurus (cattle) Metazoan signal recognition particle RNA (ENSBTAG00000045781.2), Bos taurus (cattle) Metazoan signal recognition particle RNA (ENSBTAG00000045781.3), Bos taurus (cattle) Metazoan signal recognition particle RNA (ENSBTAG00000045977.2), Bos taurus (cattle) Metazoan signal recognition particle RNA (ENSBTAG00000045977.3), Bos taurus (cattle) Metazoan signal recognition particle RNA (ENSBTAG00000046487.2), Bos taurus (cattle) Metazoan signal recognition particle RNA (ENSBTAG00000046487.3), Bos taurus (cattle) Metazoan signal recognition particle RNA (ENSBTAG00000046622.2), Bos taurus (cattle) Metazoan signal recognition particle RNA (ENSBTAG00000046896.2), Bos taurus (cattle) Metazoan signal recognition particle RNA (ENSBTAG00000046896.3), Bos taurus (cattle) Metazoan signal recognition particle RNA (ENSBTAG00000047006.2), Bos taurus (cattle) Metazoan signal recognition particle RNA (ENSBTAG00000047140.2), Bos taurus (cattle) Metazoan signal recognition particle RNA (ENSBTAG00000047242.2), Bos taurus (cattle) Metazoan signal recognition particle RNA (ENSBTAG00000047359.2), Bos taurus (cattle) Metazoan signal recognition particle RNA (ENSBTAG00000047359.3), Bos taurus (cattle) Metazoan signal recognition particle RNA (ENSBTAG00000047789.2), Bos taurus (cattle) Metazoan signal recognition particle RNA (ENSBTAG00000047947.2, ENSBTAG00000061067.1), Bos taurus (cattle) Metazoan signal recognition particle RNA (ENSBTAG00000048103.2), Bos taurus (cattle) Metazoan signal recognition particle RNA (ENSBTAG00000048103.3), Bos taurus (cattle) Metazoan signal recognition particle RNA (ENSBTAG00000048139.2), Bos taurus (cattle) Metazoan signal recognition particle RNA (ENSBTAG00000048139.3), Bos taurus (cattle) Metazoan signal recognition particle RNA (ENSBTAG00000048346.1), Bos taurus (cattle) Metazoan signal recognition particle RNA (ENSBTAG00000048346.2), Bos taurus (cattle) Metazoan signal recognition particle RNA (ENSBTAG00000049551.1), Bos taurus (cattle) Metazoan signal recognition particle RNA (ENSBTAG00000049551.2), Bos taurus (cattle) Metazoan signal recognition particle RNA (ENSBTAG00000049700.1),
Bos taurus (cattle) Metazoan signal recognition particle RNA (ENSBTAG00000049700.2), Bos taurus (cattle) Metazoan signal recognition particle RNA (ENSBTAG00000057517.1), Bos taurus (cattle) Metazoan signal recognition particle RNA (ENSBTAG00000060715.1), Bos taurus (cattle) Metazoan signal recognition particle RNA (ENSBTAG00000060927.1), Bos taurus (cattle) Metazoan signal recognition particle RNA (ENSBTAG00000065851.1), Bos taurus (cattle) Metazoan signal recognition particle RNA (ENSBTAG00000066315.1), Bos taurus (cattle) Metazoan signal recognition particle RNA (ENSBTAG00000066728.1), RN7SL1, SRP68

Complexes and other annotated entities (19):
- long non-coding RNA NONBTAT000313.2: part of, IEA
- long non-coding RNA NONBTAT000767.2: part of, IEA
- long non-coding RNA NONBTAT001258.2: part of, IEA
- long non-coding RNA NONBTAT002754.2: part of, IEA
- long non-coding RNA NONBTAT007060.2: part of, IEA
- long non-coding RNA NONBTAT015671.2: part of, IEA
- long non-coding RNA NONBTAT016649.2: part of, IEA
- long non-coding RNA NONBTAT018687.2: part of, IEA
- long non-coding RNA NONBTAT018962.2: part of, IEA
- long non-coding RNA NONBTAT022027.2: part of, IEA
- long non-coding RNA NONBTAT023997.2: part of, IEA
- long non-coding RNA NONBTAT024900.2: part of, IEA
- long non-coding RNA NONBTAT025041.2: part of, IEA
- long non-coding RNA NONBTAT026261.2: part of, IEA
- long non-coding RNA NONBTAT026416.2: part of, IEA
- Metazoan signal recognition particle RNA (ENSBTAG00000046888.2): part of, IEA
- Metazoan signal recognition particle RNA (ENSBTAG00000048534.1): part of, IEA
- Metazoan signal recognition particle RNA (ENSBTAG00000053184.1): part of, IEA
- Metazoan signal recognition particle RNA (ENSBTAG00000055172.1): part of, IEA

Identifier: GO:0005786
Synonyms: signal sequence receptor complex; SRP
Parent terms: is a signal recognition particle
